# Long palm

Organism: Homo sapiens
Source: Human Phenotype Ontology gene annotations

For children from birth to 16 years of age the length of the palm is more than the 97th centile; or, the length of the palm appears relatively long compared to the finger length or the limb length.

Genes with this phenotype in their diseases (6):
- POR (cytochrome p450 oxidoreductase): Congenital adrenal hyperplasia due to cytochrome P450 oxidoreductase deficiency (ORPHA:95699, occasional)
- SLC2A10 (solute carrier family 2 member 10): Arterial tortuosity syndrome (ORPHA:3342, occasional)
- SMS (spermine synthase): intellectual developmental disorder, X-linked, syndromic, Snyder-Robinson type (OMIM:309583)
- TBCB (tubulin folding cofactor B): neurodevelopmental disorder with behavioral abnormalities and childhood-onset spastic paraplegia (OMIM:621382, 1/1)
- UBE3B (ubiquitin protein ligase E3B): oculocerebrofacial syndrome, Kaufman type (OMIM:244450)
- UPF3B (UPF3B regulator of nonsense mediated mRNA decay): intellectual developmental disorder, X-linked, syndromic 14 (OMIM:300676, 3/11)

Identifier: HP:0011302
Parent terms: is a Abnormal palm morphology
